microRNA set: carbohydrate transmembrane transporter activity
Species: Homo sapiens
Database: miEAA, miRPathDB GO Molecular function mature

microRNAs (2):
hsa-miR-1179, hsa-miR-4641
